# IKZF5 (IKAROS family zinc finger 5)

Organism: Homo sapiens
Source: ChEA3 tissue library, innate immunity
Content: genes co-expressed with the factor in samples of this tissue

Co-expressed genes (300):
SNAPC1 YTHDF3 PCDH19 MYH2 SIRT1 AFF4 TNFRSF10D KLHL15 FNDC7 WASHC2A WASHC2C RRN3 IRS4 YTHDF1 SNX16 DNAJC27 CEP162 HSFY3P MRPS31P2 TRIM75 NAALAD2 CREBRF PCF11 TRIM64 YTHDC1
NPY1R HMGB1P20 RPSAP44 POU1F1 CUL3 GHC-602D8.2 ZKSCAN8P2 NPIPB7 CFAP20 ANKRD31 SOST ELOVL4 IL31 LATS2 ZBTB11 PPM1D ANKRD26P1 TEKT1 COX11P1 HOXC13 MEX3C UCP1 TUFT1 CYP2U1 SSXP10
NUTM2F CRY1 CTD-2666L21.1 PTP4A2P1 GOLGA6A RPL23AP80 HNRNPCP1 TRIM64EP RP11-35N6.6 POLR2A OIT3 GET4 KRT18P17 RPS15AP36 TPRX2 PLK2 STAG1 HSD11B2 OVGP1 WNT11 MYH1 SLC25A52 BHLHA15 BEND3P3 KRT8P11
BAAT RRAGC DNAJA1 RP11-2C24.5 DDX3X PP2D1 FNIP1 RP11-278C7.1 GRIN2C RP11-104H15.12 CNTF SNIP1 OLFM5P MAGEA6 PLA2G12B TBC1D15 CEP85L RSRC2 LMTK2 MRPS15P1 SPPL3 RIOK3 LGR5 PUM1 TPTE2
CFAP210 CHD2 OOSP1 GAGE10 GPRC5C RP11-358N4.6 KRTAP5-1 C2orf66 LEMD3 PAXBP1 AP000648.6 SRD5A2 CEP95 AC010731.4 PIWIL2 MIER3 SPART SPDYA CFAP53 THAP1 OVOL3 RAB21 TIGD3 BPTF EIF3A
ZC3H18 PYY RMND5A IMPG1 SON ZNF721 NOAZFP AC006486.9 HAO2 ANKHD1 CAMSAP3 GAST GOLGA6B ATG14 CTB-134H23.2 FBXW7 DLX2 ZNF211 AC017104.4 PPP4R3A TINCR ERAS RNASEH1P1 YOD1 RP11-50D9.4
INTS2 CDKL4 KANSL1 CPEB4 SCML1 TENT4B C1orf116 TAF3 SOCS5 ZNF322 FGF2 TGM4 ATP6V1C1 KCTD8 DNAJA1P6 SCAF8 TET3 SPTY2D1 RP11-69M1.4 SFPQ EPC1 DNAH10 GRTP1 ATF7IP SBDS
ARL5AP3 METAP2 TBCAP3 ZBTB2 SLMAP RP11-849F2.7 TTC41P KLHL24 WAC NAA16 DADB-110M10.7 XXBAC-BPG32J3.19 CLDN2 RP11-313I2.7 CRAMP1 LVRN RP11-11A9.1 RAI2 EIF4A2 SBNO1 ENTPD3 MAP3K19 SLC25A20P1 EVPLL FGF18
MYSM1 TOP1 AQP10 SUPV3L1 VN1R13P OPALIN JMY AMPD1 SLC25A31 OR6E1P IQCJ-SCHIP1 EPC2 SDE2 VXN SCML2 AC018804.6 ODF4 NPIPB9 EDA2R RP11-213G2.3 MAGEB17 OTUD3 CCNT2 ATXN1L JPH1
RP11-61N20.3 OR5AU1 HSP90AB2P RP11-131O15.2 RSPH4A HNRNPH3 STRN3 METTL21C NPIPB6 LIN52 RNMT TMPRSS9 HSPH1 RBBP6 ATF4P3 FOXJ1 PCDHAC1 TRA2A ZNF654 GJC2 HSPA4 USP7 TXLNG CCNT1 SLC6A15
GLYR1 KIAA0753 AC073052.1 BRD1 PDPK1 GAL3ST1 RYBP ADAMTS20 ESX1 RBM39 CHD1 MOSMO WIF1 ATF4P4 GP5 RCHY1 BRAF PHF24 ATF1 RP11-407N17.2 ARL13B CREBBP MYH4 DHX36 HRK
RAB7A LRRC37B PWWP3B ALX1 GABRR2 TTC36 TSC1 HOOK1 ZNF644 SMG1P2 SOCS5P3 HNRNPM ASH1L ZKSCAN8P1 MORF4L1P4 UBR1 RP11-326L17.1 GUCY2C LARP4 FUBP1 DNAJC6 EP300 ARID4B S100A14 DAMA-236L13.19
